Organism: Mus musculus
Source: miEAA, miRTarBase mature

microRNAs (1):
mmu-miR-26a-5p

microRNA set: Mtmr1
